# lipoprotein localization to membrane

Organism: Homo sapiens
Source: Gene Ontology annotations
Aspect: biological process
Evidence codes: IMP mutant phenotype

A process in which a lipoprotein is transported to, or maintained in, a specific location in a membrane.

Genes annotated directly (1):
- ZDHHC3 (zDHHC palmitoyltransferase 3): involved in, IMP PMID:22240897

Identifier: GO:0044873
Parent terms: is a lipoprotein localization; is a localization within membrane
